GRHL2 (grainyhead like transcription factor 2)
Homo sapiens, ChEA3 tissue library, lymphatic

Content: genes co-expressed with the factor in samples of this tissue

Co-expressed genes (300):
AP1M2, CLDN7, DSG2, TMC4, OR10D3, SLC9A2, USP54, DSC2, TMEM125, LAMA3, OR8D1, CDS1, RP11-928F19.3, CMTM4, PLA2G4F, RP11-137L10.5, GPRIN2, GPR158, MAGEA12, C1orf116, USP24P1, CSAG1, ARFGEF3, FOXA1, CARTPT,
AC009237.2, POTEI, RP11-20I6.1, GAGE12F, GAGE12G, MAGEA3, RP11-32B5.2, VCY, VCY1B, RBBP8NL, ACACA, IGHV1OR15-6, RP11-566K19.8, GTF2IP3, RP11-566K19.11, OR52E7P, DBT, COX7B2, RP11-15B17.2, SACK1A, GAGE13, CLGN, KB-1562D12.3, RP11-34H11.6, STX19,
TP53TG3F, OR8F1P, C9orf152, AC133551.1, CYP4F30P, OR13K1P, PRR15L, RP11-341B24.3, AC142525.1, ARHGAP42P1, RP11-498E11.2, DNASE2B, CLDN12, ZNF519P3, HMGN1P12, SYCE3, NKX3-1, MAGEA2B, RP11-629O19.1, ZNF519P2, PKP3, MIA3, MAGEA2, RPL12P20, TMEFF2,
PHF2P2, AC018865.11, CARS1P2, NF1P2, OR8B1P, SPDEF, NBEAP1, CH17-38B12.4, RP11-419C19.3, SHROOM3, CLDN8, RP11-419C19.1, MAGEA6, GARIN6, EPHA6, AMD1, OR52E4, RNF225, OVOL2, RP11-744O11.2, EPB41L4B, STEAP1, SP9, WNK3, RP11-1J11.1,
NF1P9, CYP4F27P, ABCC4, RLN1, DEUP1, KLKP1, EEF1B2P8, HTR2C, MAOA, BNIP3P39, RP11-140C18.2, CSAG4, RAB6C-AS1, OR52Q1P, RAB6C, RP11-285M22.2, OR8B4, KLK4, PATE3, CREB3L4, ENDOD1, RP11-476J6.1, PROM2, AC124312.1, IL1RAPL1,
CXADRP2, STEAP2, BDP1, KRT8, OTUD7B, TP53TG3B, OR8G3, EPN3, POTEF, GRK1, EFL1P2, MME, FOXD4L5, RP11-1315F8.2, MAL2, GAGE1, OR8D2, MBOAT2, RP11-810K23.9, HOMER2, CLDN4, ARHGEF26, MAP7, RP11-726G23.12, MAGEC2,
RP11-346C16.6, OR7E96P, NF1P1, ACP3, RAB6D, MYO6, ZBBX, SNX18P2, RP11-599B13.9, RDH11, TMPRSS2, IDH1, RPL31P20, OCLN, RP11-810K23.10, AMELX, DHCR24, RP11-299A16.1, ABHD2, LIMCH1, RP1-206D15.5, VDAC2P1, FAR2P4, SORD, HACD3,
PPP3CA, KCNN2, ARHGAP42P2, WDR72, CYP2C19, PGM3, RP11-429A20.2, RP11-497H16.8, TTC6, OR13H1, RP11-1084J3.3, CTD-2265D6.2, SLC44A4, ZG16B, RP11-478B11.2, BCAP31P1, NAALADL2, MAP9, ELOVL7, KLK3, KLK2, GTF2H2, HOXB13, OR8B9P, ERI2,
CDRT15P10, SETD7, KB-1562D12.2, TRIM53BP, ATG12P2, SPINT2, UGT2B28, TRIM49D1, CDK19, MAPK6, HES6, STYXL2, FBXL17, AR, FAR2P1, USP43, PLPP6, RP11-241F15.10, NCAPD3, CHRM1, PGBD4P8, TNFRSF19, KRT18, RP11-400G3.3, RHPN2,
NEDD4L, RP11-241F15.3, LDHAL6EP, RP11-533K9.3, RP11-548K12.3, SAMD15, EDN2, FOXD4, EGF, JPT2, ZNF728, RP11-22C11.1, ACSL3, TRIM49D2, CDC42EP3P1, CTA-444M12.3, CFAP69, ANK3, WI2-2118C23.2, RP4-700A9.1, NUDT12, SLC4A4, TRIM53AP, RNF224, WSB2,
RP11-700F16.2, SYT4, RP11-191L9.5, MTND5P27, OR8X1P, RWDD2A, RP11-139F4.2, SLC39A6, RP11-268G12.2, PATE1, RP11-173M1.5, MPC2, STK39, AC067940.1, RP11-846F4.10, POTEE, C6orf118, SAR1B, AC018865.5, WNT7B, UGT2B24P, CNTNAP4, GSR, OR7E91P, MTND2P11,
OR8G5, OR11J2P, FAAH, SELENOI, MTND3P2, SYNE4, PPFIA2, SSX2IP, RPL7P39, ADGRV1, CDH12, RIT2, RANBP3L, FADS2, RP11-49I11.3, CENPN, TMEM52, ODC1, DEFB126, SLC45A3, TOM1L1, WWC1, AC003989.3, MTND5P30, KLF2P3
